Gene set: GOMF_TRANS_1_2_DIHYDROBENZENE_1_2_DIOL_DEHYDROGENASE_ACTIVITY
Species: Mus musculus
Database: MSigDB 2026.2.Mm, GO molecular function
Description: trans-1,2-dihydrobenzene-1,2-diol dehydrogenase activity
Exact source: GO:0047115

Members (10):
Akr1c12, Akr1c13, Akr1c14, Akr1c18, Akr1c19, Akr1c20, Akr1c21, Akr1c6, Akr1cl, Dhdh
